Retrosplenial area, lateral agranular part, layer 1
Mus musculus, Enrichr library Allen Brain Atlas

Set type: genes expressed above or below the brain average in a brain structure
Resource: http://www.brain-map.org/

Up-regulated or higher (300):
Dcc, Ablim3, Acap1, Adam18, Adgrd1, Adrb1, Alkbh7, Angpt4, Angptl1, Ap1s3, Armc3, Armcx3, Arpp19, Asf1a, Asgr2, Atf7ip2, Atoh8, Awat2, Bcor, Best1, Bet1l, Birc7, Bpifb2, Brpf3, C10ORF32,
C11ORF65, C17ORF50, C17ORF53, C1ORF174, C1ORF228, C20ORF173, C2ORF49, C2ORF70, C2ORF80, C3ORF58, C9ORF114, C9ORF116, Ca5a, Cabyr, Cacng3, Camk1d, Capn13, Casp8, Ccbe1, Ccn1, Cd7, Cdc37l1, Cdca3, Cdh12, Cdk15,
Cdkl1, Cdkl3, Cdkn1a, Cebpe, Cela2a, Celsr1, Cfi, Chodl, Cldn23, CLEC18B, Cnksr2, Col9a2, Crygd, Cstf1, Cux2, Cyp39a1, CYP3A7, CYP4F2, Dach2, Dcaf6, Dclre1a, Ddx19a, Dedd2, Dek, Dlk2,
Dnajc5g, Dram2, Dsg3, Dtl, Dusp6, Dydc1, Edem2, Edn2, Egr3, Elovl2, Eml6, Enc1, Esyt3, Etv6, Eya2, Fam131a, Fam135a, Fancb, Fbxo41, Fgf6, Fgf9, Fgfr4, Fitm1, Fkbp7, Fyb1,
Gadd45b, Gal3st2, Gca, Gdf2, Gimap6, Gins2, Gipc2, Gk, Glmn, Gnat2, Gnb1l, Gpat2, Gpr55, H2az2, Heatr5a, Herc6, HIST2H2BF, HIST2H3A, Hnf1a, Hnrnpr, Hoxb6, Htatip2, Hvcn1, Icam2, Ier5,
Ifna4, Igfn1, Igsf9, Il20ra, Intu, Irx6, Kcnh3, Kcnh5, Kcnj8, Kcnk18, KIAA1462, Kif2c, Klhdc9, Klk5, L3mbtl4, Lamc2, Lca5l, Ldb2, Ldhc, Lhx2, Lingo2, Lipg, Lmf1, Lsm6, Lsr,
Ltk, Mak16, Gck, Mapkbp1, Mcat, Mei4, Met, Mknk2, Mmp13, Mmp2, Mrgprx3-ps, Msr1, Mst1r, Mtbp, Mylk3, Naif1, Nanog, Nars2, Ncapg, Ndst3, Ndufaf3, Nectin3, Nherf4, Nipa2, Nme6,
Nop2, Npc1l1, Npnt, Tec, Ntn4, Nudt6, Or1d2, Or2c1, Or2v2, Or51i1, OR51T1, Pabir2, Pabpc4, Pak5, Parp14, Parp2, Pax2, Per1, Per3, Pigc, Pigo, Pigw, Pik3c2g, Pilra, Pim3,
Pknox2, Pla2g2e, Plekho2, Poli, Popdc2, Ppil3, Ppp1r14d, Ppp1r3f, Pprc1, Prag1, Prkag3, Prnd, Psmg2, Pter, Ptgfr, Ptgfrn, Ptgs2, R3hdm2, Rab33a, Rab8a, Rag2, Rbbp9, Rgs13, Rhoc, Rnaseh2b,
Rnf169, Rptn, Rsph14, Rtn4rl2, Satb2, Sec31a, Septin1, Sf3b1, Sgk2, Sh2d1a, Sil1, Slamf1, Slc10a5, Slc16a2, Slc17a4, Slc19a3, Slc36a2, Nat2, Slc39a8, Slc66a1, Smad2, Smarca4, Smpdl3b, Snap29, Sntb1,
Sox30, Sp6, Srpx, St6galnac2, Stard8, Ston2, Taf2, Tceal7, Tecpr2, Tes, Tesk2, Tgfbr1, Thnsl2, Thtpa, Tiparp, Tm9sf1, Tmem151a, Tmem179b, Tmem45a, Tmem45b, Tmem8b, Tnfrsf13b, Tnnc1, Tnni2, Toe1,
Tril, Trim28, Trim50, Tstd2, Ttc13, Ttc38, Tyrp1, Ubtd2, Unc13c, Vgll1, Vps4a, Wnt10a, Zbtb16, Zdhhc23, Zdhhc8, Zfp36l2, Zfp37, Zfp503, ZNF175, ZNF334, ZNF558, ZNF559-ZNF177, ZNF627, ZNF780B, Zscan5b

Down-regulated or lower (300):
Ache, Actb, Acvrl1, Agbl3, Aldoc, Alg2, Aplp2, Apoe, Aqp3, Arrb1, Arsk, Ascc3, Aspdh, Atg4a, Atp1a2, Atp1a4, Atp2a2, Atp2b3, Atp5pb, Atp6v0e2, Atxn2l, Aurkaip1, Baz1b, Bbs2, Bbs7,
Bmpr2, Bzw1, C14ORF37, C17ORF70, C18ORF21, C1ORF198, C21ORF59, C3ORF38, C6ORF203, Cacna2d2, Caskin2, Ccdc47, Ccdc6, Cct2, Cct4, Cd81, Cd9, Cdc25a, Cdk5rap3, Cep170, Chd6, Chid1, Clcn6, Cldn5, Clptm1,
Col11a1, Col16a1, Comtd1, Copz2, Coro1c, Cox6a1, Cox7b, Cryab, Ctbp1, Ctnnbip1, Ctsd, CYP2J2, Daam1, Daam2, Dalrd3, Dctn2, Dennd5a, Dgkq, Disp2, Dmac2, Dnajc27, Dnm1, Dnttip1, Dock6, Dock9,
Dpp6, Drap1, Dtymk, Dync1i1, Ecsit, Eef2, Eid3, Eif2b1, Eif4a1, Eif4g1, Elovl6, Enpp2, Enpp6, Ercc4, F2r, Fah, Fdps, Fis1, Flii, Fnbp4, Fuca2, Gabarapl1, Gjc3, Glg1, Glt8d1,
Gnl3l, Gorasp1, Gpr162, Gpr17, Gpr68, Gsn, Gtf3c1, Gtf3c6, Hdac3, Hdac6, Heatr5b, Hes6, Hgd, Higd1b, Hspa4l, Id4, Inpp5f, Ints1, Iqsec3, Itih5, Itm2b, Itpk1, Jun, KIAA0100, KIAA1467,
Kif22, Klhl22, Krt26, Lgals8, Lig1, Lnpep, LOC728392, Lss, Lta4h, Mad1l1, Marveld2, Med28, Med29, Mgrn1, Mical3, Mmachc, Mobp, Mpi, Mpp3, Mrfap1, Mrps22, Mrps5, Mrps7, Mta3, Mtss2,
Myh4, Naa16, Ndufa6, Ndufb7, Ndufb8, Ndufs3, Nek4, Nfasc, Ngdn, Nicn1, Nkain1, Nmur2, Noc3l, Npc2, Npr2, Ntpcr, Nudt16, Nup153, Oaz1, Ogdh, Opalin, Osgin1, Pacc1, Paip2, Pde6d,
Pdia6, Pdxk, Pex16, Pex6, Phf2, Phlda1, Pigq, Pik3c2b, Pink1, Pip4p1, Pisd, Plbd2, Pltp, Pnkp, Pnpla2, Pot1a, Ppa2, Ppcdc, Ppp2r5b, Ppp6r3, Prdm11, Mbp, Prr18, Psen1, Psmb6,
Psmd2, Ptgr2, Puf60, Qki, Rab31, Rab3a, Rab7, Ran, Ranbp10, Rbm34, Rcan2, Rcc2, Rcn2, Rfxank, Rgs7, Rhog, Rin2, Ring1, Rnf14, Rnf208, Snurf, Rpgrip1, Rpl24, Rpl4, Rps28,
RPS4Y1, Rps6, Rtkn, Rtn1, Rusc1, Sar1b, Sarnp, Sars1, Sat1, Scarb2, Sema6d, Septin14, Septin3, Septin4, Serinc5, Serpinb8, Setd5, Setd7, Sez6l2, Sf3a3, Sap130, Sh3bp5l, Sh3kbp1, Slain1, Slc25a10,
Slc38a10, Slc38a2, Slc8a3, Smarcc2, Snx3, Spag9, Spock2, Sqstm1, Add1, Srgap2, Syngr2, Tbck, Tbkbp1, Tead2, Tex2, Tmem175, Tmem186, Tmem35a, Tmlhe, Tmpo, Tom1l2, Tppp3, Tpst2, Trabd, Traf5,
Trappc2l, Trpc4ap, Tslp, Tspan4, Tspan7, Tspan9, Tubb2b, Ube2c, Ube2o, Ubr4, Uchl1, Umps, Uqcrc2, Utp6, Vcp, Vps72, Wdr33, Wdr43, Wdr75, Ythdf3, Zdhhc9, Zfp276, Zfp598, ZNF358, Zscan22
